organophosphate ester transport (GO:0015748)
Danio rerio, FishEnrichr library GO Biological Process 2018

Set type: genes annotated to a Gene Ontology biological process

Genes (10):
stard7, osbpl5, pctp, prelid1b, prelid3a, si:dkeyp-110e4, stard14, prelid1a, slc25a19, prelid3b
